galactosylgalactosylxylosylprotein 3-beta-glucuronosyltransferase activity
Homo sapiens, Gene Ontology annotations

Catalysis of the reaction: 3-O-(beta-D-galactosyl-(1->3)-beta-D-galactosyl-(1->4)-beta-D-xylosyl)-L-seryl-[protein] + UDP-alpha-D-glucuronate = 3-O-(beta-D-GlcA-(1->3)-beta-D-Gal-(1->3)-beta-D-Gal-(1->4)-beta-D-Xyl)-L-seryl-[protein] + H+ + UDP.

Identifier: GO:0015018
Parent terms: is a glucuronosyltransferase activity
Aspect: molecular function
Evidence codes: EXP inferred from experiment; IBA biological aspect of ancestor; IDA direct assay; IEA electronic annotation; IMP mutant phenotype; ISS sequence or structural similarity; NAS non-traceable author statement

Genes annotated directly (3):
- B3GAT1 (beta-1,3-glucuronyltransferase 1): enables, IEA; ISS; IBA
- B3GAT2 (beta-1,3-glucuronyltransferase 2): enables, IEA; ISS; IBA
- B3GAT3 (beta-1,3-glucuronyltransferase 3): enables, NAS PMID:10842173; IMP (occurs in cis-Golgi network) PMID:21763480; EXP PMID:25893793; IDA PMID:9506957; 2 more
